Organism: Rattus norvegicus
Source: Gene Ontology annotations
Aspect: biological process
Evidence codes: ISO sequence orthology

Genes annotated directly (2):
- Neurod1 (neuronal differentiation 1): acts upstream of or within, ISO
- Nkx2-2 (NK2 homeobox 2): acts upstream of or within, ISO

GO term: pancreatic A cell fate commitment
The commitment of a cell to a pancreatic A cell and its capacity to differentiate into a pancreatic A cell. A pancreatic A cell is a cell in the pancreas that secretes glucagon.
Identifier: GO:0003326
Parent terms: is a epithelial cell fate commitment; part of pancreatic A cell differentiation
